Set: Horsepox virus HSPV004 (ankyrin repeats)
Species: Homo sapiens
Database: Enrichr library Virus-Host PPI P-HIPSTer 2020
Set type: human proteins that interact, or are predicted to interact, with a virus or viral protein
Resource: http://phipster.org/

Genes (308):
CASP1, SNCAIP, PPP1R16B, DGKZ, PPP1R12C, NFKBIZ, SOWAHC, ABTB1, ANKRD65, MAPK1, ASB11, ANKRD53, SLF1, ANKFY1, TRPC6, ANKRD36C, ASB6, GIT2, TUBA1B, TNNI3K, Q5T2P9, TRPC5, ANKRD18A, GATA6, ABTB3,
HACE1, TRPC1, TUBA4B, CASP2, ANK2, PLK1, A8MYG8, ASAP1, CDKN2D, GSK3A, IBTK, GABPA, EHMT1, CASKIN2, NOTCH4, ANKRD34B, PSMD10, ANKRD42, USH1G, AGAP3, TP53BP2, MIB2, ERBB3, GGA1, AP2B1,
ANKRD36, NFKBIL1, ACAP3, PPP1R13L, ANKRD22, PPP1R16A, CASP8, CAPZA1, CLIP3, RFXANK, WTIP, ANKRD24, POTEF, ANKRD20A1, ASB5, ANK1, PPP1R27, RNASEL, ANKRD30A, ANKRD20A8P, ETS2, ASB18, BCL3, TNKS2, AP1G1,
ANKRD13B, RELA, CAMTA2, MAPK7, ANKRD10, REL, ASB3, CAPZA2, FANK1, ZDHHC17, GABBR1, ANKRD20A4P, POTEE, NFKBID, ASB4, ANKRD31, GGA3, ANKRD63, A8MQB9, ANKRD46, FEM1C, TRPA1, CCDC144CP, PRPF19, AGAP5,
GABPB1, OSTF1, ASB1, NOTCH2, CAMTA1, POTEB, ANKRD60, RBPJ, ANKRD18B, POTEI, ANKRD20A5P, SHANK3, ANKRD20A2P, ANKRD49, GLS, CASP4, ANKRD17, KANK3, CDKN2C, AGAP7P, ANKRD6, NLK, TEX14, ACBD6, CASP14,
ANKRD39, PIK3AP1, TUBA4A, ANKK1, ANKLE1, ANKRD62, ANKRD50, ANKRD33, TUBB4A, POTEG, ASB9, FEM1B, ERBB4, ERBB2, ANKDD1A, TUBA3E, CTTNBP2, TRANK1, GGA2, POTEH, CASP9, TONSL, ANKRD30BL, PRICKLE1, ABTB2,
TANC2, ANKRD16, ANKRD40, CLPB, ANKIB1, ANKRD12, BANK1, TUBB2A, AP1G2, ANKRD13C, ANKRD19P, FEM1A, TUBB1, LRRK2, ANKRD45, ANKRD35, ANKRD26, NFKB2, CDKN2B, MAPK3, ANKEF1, TANC1, NFKBIB, ASB14, ANKHD1,
ANKRD29, TUBB4B, TUBB6, ASB10, ANKRD9, NFKBIA, POTEA, ANKRD13A, NFKBIE, ANKMY2, ANKRD55, AP2A2, BCOR, CASP3, CASP10, ESPNL, SOWAHB, KIDINS220, ASB2, ASZ1, ASB12, ANKRD66, KANK4, INVS, PPP1R12B,
CASP7, ANKRD1, ANKRD11, KANK1, ASB8, Q5SRD3, MAPK14, PRICKLE2, ANKS1B, ANKS3, ANKRD20A3P, AGAP11, MYO16, ANKS1A, TUBB2B, ANK3, SPIC, ANKRD36B, PPP1R13B, ANKDD1B, ASPG, ILK, TRPC4, ANKRD34C, POTEC,
AGAP1, POTEM, POTEJ, TRPV1, LIMS2, MPHOSPH8, RIPK4, ANKMY1, ANKS4B, OSBPL1A, TUBA1A, POTEB2, CASP5, ANKRD27, ANKRD52, AGAP4, EHMT2, ANKRD26P1, ERF, ASB16, TRPV5, CDKN2A, ANKRD34A, AP2A1, ANKZF1,
SOWAHD, GLS2, ANKRD44, MTPN, ANKRD7, A6NKZ8, CLIP4, DAPK1, TNKS, KANK2, TRPV2, ANKAR, ANKRD28, BARD1, CASKIN1, ANKRD54, TUBA1C, AP1B1, ACAP2, NFKB1, ANKRD61, GPANK1, AGAP2, POTED, NUDT12,
VAMP7, MIB1, ANKRD2, ANKRD23, PPP1R12A, ESPN, PLA2G6, ANKRA2, ASB13, NOTCH1, DGKI, CDK6, SHANK1, UACA, HECTD1, ASB15, BCORL1, MYO3B, ASB7, NOTCH3, ZDHHC13, ACAP1, GABPB2, TUBA8, LRRK1,
ANKRD30B, ANKLE2, ANKS6, RAI14, ANKRD33B, TUBB8, TUBA3C, ANKRD37
